# GO0010631 epithelial cell migration

Organism: Mus musculus
Source: miEAA, miRWalk GO mature

microRNAs (3):
mmu-miR-17-5p mmu-miR-31-5p mmu-miR-362-5p
